Organism: Schizosaccharomyces pombe
Source: PomBase single-locus phenotype annotations

Genes whose perturbation gives this phenotype (6):
- oxa102 (translocase Oxa101): oxa102delta (deletion, Enzyme assay data) PMID:10712694
- atp2 (F1F0 ATP synthase subunit beta): atp2-B591 (partial_amino_acid_deletion, Knockdown, Enzyme assay data) PMID:6214396
- coq8 (protein kinase COQ8): coq8delta (deletion, Enzyme assay data) PMID:8668131
- mss51 (splicing suppressor Mss51): mss51delta (deletion, Electrophoretic mobility shift assay data) PMID:22349564
- atp1 (F1F0 ATP synthase subunit alpha): atp1-A2313 (partial_amino_acid_deletion, Not assayed or wild type, Enzyme assay data) PMID:6214396
- var1 (mitochondrial ribosomal small subunit Var1): urfa-anaR-6 (partial_amino_acid_deletion, Not assayed or wild type, Enzyme assay data) PMID:2065367

Phenotype: decreased cytochrome-c oxidase activity
A molecular function phenotype in which the observed rate of cytochrome-c oxidase activity is decreased.
Identifier: FYPO:0001938
Synonyms: reduced cytochrome-c oxidase activity
Parent terms: is a decreased catalytic activity; is a abnormal cytochrome-c oxidase activity
